chorion development
Macaca mulatta, Gene Ontology annotations

The biological process whose specific outcome is the progression of a chorion from an initial condition to its mature state. This process begins with the formation of the structure and ends with the mature structure. The chorion is an extraembryonic membrane.

Identifier: GO:0060717
Parent terms: is a extraembryonic membrane development
Child terms with annotated genes: chorionic trophoblast cell differentiation (3)
Aspect: biological process
Evidence codes: IEA electronic annotation

Genes annotated directly (1):
- PAXIP1 (PAX interacting protein 1): involved in, IEA

Further genes annotated to more specific terms (3):
- E2F7 (E2F transcription factor 7)
- ASCL2 (achaete-scute family bHLH transcription factor 2)
- E2F8 (E2F transcription factor 8)
